chemical compound accumulation: decreased (succinic semialdehyde)
Saccharomyces cerevisiae S288C, Saccharomyces Genome Database phenotype annotations

Parent terms: is a chemical compound accumulation: decreased

Genes whose perturbation gives this phenotype (1):
- UGA1 (4-aminobutyrate transaminase): null, classical genetics PMID:23740823
